# PDK1 (pyruvate dehydrogenase kinase 1)

Organism: Homo sapiens
Source: KEA3, STRING.bind library
Content: physical partners from STRING

Interacting proteins (11):
- PDK2 (pyruvate dehydrogenase kinase 2)
- DLD (dihydrolipoamide dehydrogenase)
- KCNH5 (potassium voltage-gated channel subfamily H member 5)
- PDHA1 (pyruvate dehydrogenase E1 subunit alpha 1)
- PDHA2 (pyruvate dehydrogenase E1 subunit alpha 2)
- KCNH1 (potassium voltage-gated channel subfamily H member 1)
- MAP3K4 (mitogen-activated protein kinase kinase kinase 4)
- PDHB (pyruvate dehydrogenase E1 subunit beta)
- FGFR1 (fibroblast growth factor receptor 1)
- DLAT (dihydrolipoamide S-acetyltransferase)
- PDHX (pyruvate dehydrogenase complex component X)
